Organism: Xenopus laevis
Source: Gene Ontology annotations
Aspect: molecular function
Evidence codes: IDA direct assay; IMP mutant phenotype; ISS sequence or structural similarity

Genes annotated directly (3):
- grem1.L (gremlin 1, DAN family BMP antagonist L homeolog): enables, IMP (part of neural crest cell delamination) PMID:31883440
- mdk.L (midkine L homeolog): enables, ISS
- mdk.S (midkine S homeolog): enables, IDA PMID:9361288

GO term: heparan sulfate proteoglycan binding
Binding to a heparan sulfate proteoglycan, any proteoglycan containing heparan sulfate as the glycosaminoglycan carbohydrate unit.
Identifier: GO:0043395
Parent terms: is a proteoglycan binding
